Organism: Macaca mulatta
Source: Gene Ontology annotations
Aspect: biological process
Evidence codes: IBA biological aspect of ancestor; IEA electronic annotation

Genes annotated directly (1):
- SLC16A2 (solute carrier family 16 member 2): involved in, IBA; IEA

Genes annotated directly: involved in, IEA (9):
SERPINA7, SLC3A2, SLC7A8, TUBB1, SLCO4A1, SLC16A10, SLCO1C1, CRYM, SLC7A5

GO term: thyroid hormone transport
The directed movement of thyroid hormone into, out of or within a cell, or between cells, by means of some agent such as a transporter or pore.
Identifier: GO:0070327
Parent terms: is a hormone transport
